# spinocerebellar ataxia 19/22

Organism: Rattus norvegicus
Source: Alliance of Genome Resources disease annotations
Evidence codes: IEA electronic annotation

An autosomal dominant cerebellar ataxia that is characterized by mild cerebellar ataxia, cognitive impairment, myoclonus and tremor.

Associated genes (1):
- Kcnd3 (potassium voltage-gated channel subfamily D member 3): implicated via orthology, IEA based on KCND3 (Hsa)

Identifier: DOID:0050970
Synonyms: SCA19; SCA22; spinocerebellar ataxia 19; spinocerebellar ataxia 22; spinocerebellar ataxia type 19/22
Parent terms: is a autosomal dominant cerebellar ataxia
